Organism: Homo sapiens
Source: Enrichr library TargetScan microRNA 2017
Set type: predicted targets of a microRNA
Resource: http://www.targetscan.org/

Genes (1515):
CD83 LARP4B HECW2 SPATA2 ESRRB SYNJ1 AFAP1L2 CLIC5 ACSM5 TMEM74 ATXN3 TPM3 INHBE P2RY8 ITPRIP PACC1 KRTAP5-9 CALML4 TEAD1 AQP7 NDUFAF5 GTPBP10 TCAP ERBB4 CNPY1
PDE4B BPTF HMGB3 SLC14A1 STIM2 WFDC5 ADAM9 SSX1 TIGD6 GATAD2B CASC3 TMPRSS11BNL TMEM250 RGS4 LIN54 AMOTL1 CCDC34 IER5L CDC14A FNBP1 CDC42EP4 SEPTIN6 MYO10 SOX11 IFT74
ITIH5 TIPE2 SH2D4B XYLT1 GHITM MGRN1 UBL4A GSTCD GJB1 IL13 CDIP1 TMEM260 MYCL DEPDC1 PAFAH1B1 ANKS1B PCDH19 CAPRIN1 SLBP ARID4B UNC5C ZMYM2 ARPC1B GSPT1 LMLN
DNAJC27 OVOL1 TRMT5 CCND3 RRP7A CEP170B PCDH10 LY75-CD302 CACUL1 HCFC2 SECISBP2L FNBP4 PAIP1 FAM169A FAM110B IGF2BP3 ISY1-RAB43 LPAR1 CD302 EIF2AK1 SLC20A2 MBP IKZF1 PRRT2 KBTBD8
NBPF11 MPP3 WDR36 FAM13B HLA-DOA NFATC2 UBTD1 TSPYL1 VAMP3 IL17RD TMEM125 ZBTB20 FRMD4B MLX TNFAIP1 KATNIP CYB561D1 ENOX2 STX7 HLA-DQA2 BCL2L15 SLC24A1 SUOX ATXN7 ZC3H12B
ZNF654 SYT9 SCARF1 KRTAP22-2 LIPA TMEM150C MYO6 PPP2R5D ZNF678 HTR3C CACNG2 DCUN1D5 PTPN3 TMEM101 NSMF CDKN1A MBLAC2 HDAC9 TRAF1 CCSAP HCN4 SLC30A7 MTDH PSD3 ANKFY1
CD164 ENAH SEC62 SESN3 FYB1 FAM135A SPESP1 HADHA TBC1D14 GLUL SH3BGRL2 DNAJB7 FGF1 PITPNA LMOD3 ARF6 BBX MAT2A CDK6 MOB1B PDE4D AKR1B1 FAM81A TRIM36 SYNJ2BP
CPT1A POTEM SATB1 RNF17 GSTM1 STRIP2 ATP5MC3 SOCS5 MCC FBXO27 FBXO28 TPD52L3 RIMBP2 SYS1 TXNDC17 IRAK3 CLDN1 C6orf132 LACC1 SEMA3D PWWP2A HTATIP2 BIRC3 TNKS CSGALNACT2
CELSR1 PLCB4 IFT20 DST DLG3 AKAP5 PCYT1B MKNK2 RTN3 LAD1 SPHK2 CENPN HEY2 SLC7A1 ZNF226 ALG10B ARHGEF26 LPGAT1 MTMR12 MON2 ZKSCAN1 CACYBP KRTCAP3 NLRP8 LTBP2
SLC71A1 PFN4 SH2D1A MDFIC IVNS1ABP SMAD9 ABCA13 CHRNA3 ATRX KLF4 CGGBP1 RFX4 RANBP2 C11orf86 ATP11AUN PAQR3 PKN2 LDLRAD2 NKD1 ENDOD1 TMC2 ADD1 ARAP2 ADAMTSL5 ZXDA
FOXI1 MRTFB IFT38 STXBP5L MYNN ZKSCAN3 KMO VSIR ZNF831 RTN4 LRRC8B ESR1 MMP26 GABRP SMDT1 TMEM215 CNOT11 HAUS2 GFRA1 PRDX6 ERMN SORBS1 TENT2 BOLL ISM2
NRL FIGN SLC35F6 ZNF480 ZDHHC3 PLEKHF2 PTPRB APPL1 SIRPA RNASE11 FARP1 LRRTM2 TMOD1 FSD1L KBTBD3 DNALI1 PICALM CREB1 WWC2 PDK1 LRRK2 SULT4A1 RAPH1 CENPBD1P ENPP6
UQCR10 XRN1 KMT2C RIMS1 GTF2H5 FMO3 NFYA AARD IL6ST NTM MCL1 KCNMA1 MME FBXO3 LRATD2 EBF2 EMILIN3 MTR RALGPS2 MAP4K4 TRARG1 CD24 UBE3B SFMBT2 HOXB3
TNRC6B CDK19 BUB3 SERINC5 TMEM263 SUPT3H SLC2A1 F13A1 RAB22A TOB2 MYOCD FAM156A FANCA SLC17A4 PRLR ARHGEF3 RBM41 ASH1L KLHL20 PDCD1LG2 CHMP4C NUP58 ESYT1 CST9L VSTM4
UBE2H HIP1 APOBEC3H USP9Y CMTM4 PDE1B SLC1A2 OCRL MYO1H SPEF2 TMEM120B SAYSD1 PCSK2 PPARGC1A SSX4 KCNJ11 UBR5 PRAMEF17 SLC9A2 SLAMF7 NUCKS1 PDIK1L SLC25A44 RCBTB2 HAUS5
SP100 MAP7D3 EGLN1 XK IL2RA ANKRD33B DNAJC5 GLRB EDA HIF1AN LRBA EDA2R RAB5A ZDHHC20 DMTN TRIB1 SMARCD1 ARFIP1 TFDP2 PLLP DCAF4L2 SCN1A SIKE1 TMTC1 CDS1
TENM1 CUL1 CEACAM6 ZBTB40 ZFR MAP10 ZBTB41 RALGPS1 PCLO PARM1 UBL3 LDOC1 TMPRSS2 ANKRD52 RBAK SLC25A23 HIVEP2 KCNK10 TLR10 CXADR USP8 TSPAN2 MAGOHB DNMBP ZFP1
RBM25 POTEA THBS1 TMPRSS11F AGPAT3 KIF23 EPB41L5 CPD ZHX2 SRXN1 SPRN SNX8 EPHA3 LCMT2 ADD3 TRDMT1 BAGE2 ZCCHC14 CPPED1 NXT2 CERS3 AGPAT4 OSBPL8 RLIM LUZP2
ILDR2 PPP1R3A UNC45B CTDSPL ZNF132 RBBP9 DCANP1 LRP6 PSTPIP2 DERA GSTM2 PAPPA2 RPL36A PAQR5 WNT7B DIRAS2 AFF3 LDLRAD4 DAPP1 ZXDB ZIK1 HEMK2 MALT1 SNX3 RAI14
TRERF1 MAF ANK2 RTKN ZNF441 RAG1 SDR42E1 FAM204A CCN4 TGFBI KASH5 ZNF629 HELZ LPL TMEM254 LYRM1 PLCXD3 NCAPG AKTIP PATJ ZNF286A FZD10 USH2A CCDC91 TRAM1
AKT3 STPG4 DLD GPC6 SLC37A4 GANC SOX6 PTGFR EPN2 MPHOSPH9 UBAP1 PRCD DLG2 ZNF148 METTL4 ZNF618 FOXK1 TUB KLLN TRPM1 PGM2L1 LTN1 NHLRC2 ZNF12 IGSF3
CAVIN4 TEX19 FGR LRRTM4 NFATC3 CENPF KCNC1 GPAT4 SON CCDC93 SNW1 FAM110C KLHL5 GMEB1 KCTD10 KLHL29 SLC25A27 SS18L1 STAM GDE1 HMGXB3 PHF24 KLF7 OR2H1 MAPRE1
ABCA5 MSRB3 MGAT4A NPAT FAM124B FERMT2 VGLL2 TCAIM ASCC1 GXYLT1 ZNF566 MTUS2 ZNF700 CYB5R5 FAM234B GSTM4 CDH8 CD47 ZNF559-ZNF177 HAS3 ULK3 SASH3 PDE4DIP C6orf15 IRS1
AGTR2 NANP DCP1A SPARC TMCC1 LRRC19 GJA3 RBMS2 JMJD1C WWTR1 OLFM3 MMP19 TRIM4 TCL1A HSP90AA1 TMX1 HPRT1 IGDCC4 QKI ARHGAP32 RASGEF1A ATP10B MCPH1 MEF2C EIF4E3
SAMTOR TSHZ1 FAM20B BICD2 ZBTB26 GSTM5 NSF PPP2R5A TADA1 SSR3 VANGL2 LSAMP ZFP36L2 FNDC4 CLTCL1 SGCD MSTO1 PRKAB1 MDM4 ZNF614 GLCE PTBP2 HHIPL2 HYCC1 SLC8A1
DENND1B MBD2 GREM2 HLF INSIG2 CPSF7 NUAK1 SH3GLB1 RFK MTFR1L EFEMP1 MXRA7 PBX1 PRPF40A MFN2 TOB1 MAPK1 RFX7 ARHGAP11B PTPN18 DZIP1 H6PD RUNDC3B SRGAP1 ALDH7A1
PRH2 DRC10 ARMC8 NKRF SYT2 VSIG10 DNAAF6 ARID5B AK1 IDO2 ATP13A3 SYAP1 ASAP2 LHFPL3 ENTPD1 CYP4F3 MIER1 MKLN1 KCNK1 ALX4 CPEB1 SLMAP RAB43 PLPBP ZIC5
PRR15 MATN3 PLEKHA8 RBM15B TTC8 NEMP2 POMP FBXL17 EIF2S1 LMBR1 KCNAB1 EFNA5 SHISA2 CDON ALDH3A2 PTPN1 SETDB2 VEPH1 SNX30 PPP2R2A MYORG NLRP1 NEK1 TXK PSAP
DDX51 EEIG2 ZBTB21 GABRA3 GJC1 TENT5C MTRFR GRHL3 CLIP1 CIMAP3 FSTL1 SHB CRP ZFHX3 DGKE AKT1 CCND2 GRHL2 MTURN GPR155 RIC8B TTC23 FAM222A BANK1 TMEM235
SSX4B SNX2 NCALD SLC1A1 POP1 LGI1 ITGB1 CDK3 ST8SIA1 BLTP3A MCM10 DEPP1 C2orf69 MAML2 KCNJ2 KSR2 VXN ABHD13 SLAIN1 CAMK2D GOLGA6L1 ZNF3 PTEN CNOT2 RGS6
LCLAT1 DENND1A PML REEP6 EIF4EBP1 TAF7L SLC5A9 THBS3 KDM7A PRKRA ANKDD1A BOC PCGF3 MKRN2 CDCA4 RNMT NACC2 ZFYVE16 EREG FAM78A BRAP TMEM47 LOX PPARA TTC7B
APOL6 ST8SIA2 SLC35E1 NCAM1 CHST11 SLC16A6 TUSC2 PI4K2B ZNF829 RAB6B ZNF582 EPPIN-WFDC6 FBN1 APOBEC4 ATF7 LRRC2 IPO7 CMYA5 PLEKHG7 DDI1 ZCCHC24 LRP2BP DCLK1 ELAC2 CTC1
CYSTM1 PSMF1 OGA A1CF GAPT DHX33 TECRL ATP6V1E1 PRX FAM216B TTYH3 TMOD2 MRO SLC35D1 SEL1L RAVER2 ITGA6 CCDC88A SLC41A1 EEPD1 BAGE3 ELOA ADCY10 WNT5A RXRA
FMNL3 NAP1L1 NAV1 SSX2IP FGF2 PYGB UBE2G2 ANK1 CXorf65 PRR3 SYT14 HIPK1 SLC7A8 BCLAF3 C16orf82 RAB4A SMG1 IRF1 MYH14 ZNF771 TPD52 TRAPPC8 CARD10 NFIA ARFIP2
KLK8 C8orf44 UBN2 FAM111B STAMBP SAR1B TNFSF4 TMTC4 SLC13A1 HNRNPU TMEM92 EIF3J ADAMTSL1 AZIN1 TBL1XR1 ZSCAN12 FBN2 TRAK1 ESRP2 SORL1 CORO2A MPRIP GPBP1 YOD1 CTSC
WASF2 ARRB1 SPATA18 SLC17A9 OLA1 UQCRB FAM221B SHANK2 SYCP2 SPATA6L AARS2 SLC26A4 CCDC149 ITPR3 TUBB1 GDAP2 BAGE5 SRSF11 CD84 MAPK6 AQP4 RPP30 CAMSAP1 PTPRO PLXNC1
EIF4G3 RNF38 INPP4A NPNT ZNF776 SLC5A3 PPP3CA APLP2 MBNL2 MYO5A NUDT16 PAIP2B UBE2D2 RAB3IP FAM131B POT1 CCNY TMCO6 ZNF800 PLEKHS1 NIPA2 NTS RSPO3 AMOT ASB10
DMAC1 DRICH1 SPRED1 TNFSF12 ACBD3 ATP2B2 VSIG4 ARL5B MED7 GLI3 RDH5 RBM8A CT55 SLC6A15 SLC36A1 SPOP ARFGEF1 MBNL3 MAPK10 CHMP1B FAM217B SNIP1 GIGYF2 ARSF DIAPH3
AMIGO2 SULF2 NSUN7 ADCY1 ASB4 LRP12 ZNF704 CANT1 RARB ZNF449 KIAA1328 GLIPR1 MTFR1 RAD18 RAB3B FUT1 WASL TMEM242 SALL2 PDS5A XAF1 CDC50A ID4 FGF13 RAB27B
NCKAP1 ERAP1 SYNPO2 KBTBD11 HES2 CTXN2 CCDC146 AREL1 CARINH SLC30A4 SMYD1 ERO1B YAP1 PTGER3 GABBR2 GALNT3 MARCHF4 LINC02693 AHRR SLC30A2 MMP24 GLYAT RASSF2 PALM2AKAP2 HTR1F
TMCC3 CPM FBXO9 RASAL2 OTUD3 CASP10 SLC35G1 PTGR3 MED13 ULK2 CDK2AP2 WDR43 AQP2 TGFA AK9 SDC4 ZBED8 C17orf78 SEH1L RPS6KL1 LPP WBP2NL FAABTP NR3C2 CBX5
CTSV PDK3 CCDC6 SF3A1 UTP25 SP1 KLHL28 FBLN7 MARF1 ACOT13 MTMR7 SEMA3C TOM1L2 AVIL SPRY3 TRAPPC2 TSHZ2 ZNF275 PITX2 RAI2 TOX MMRN2 TANC2 MID1 PLAG1
ADGRF2P DRC4 GABRA5 FJX1 PEX2 WDR72 KRT20 SMU1 CYP2U1 SULT2A1 ACVR2B PEG10 WIPF2 RRAGD FEZF1 RNF41 MBTPS2 PRICKLE1 MUC7 ARHGEF12 NECAP2 SMN1 ZBTB37 LRAT BEST1
FAM156B MTRF1L RTKN2 NAV3 SDR16C5 CTTNBP2NL ARK2C GIPC2 ZNF695 AKAP10 NDFIP1 VPS13D SBF2 TSHR IL17A HHAT GAB2 NFE2L3 SLC24A2 SLC44A1 CYP11B2 TNFRSF9 SMN2 HOMEZ NFATC4
AKAP13 RPL36A-HNRNPH2 BRWD1 SLCO3A1 APH1B TBC1D30 ZNF268 CCSER2 SERBP1 AAGAB MXI1 DCLK3 GAS2 SENP5 FNBP1L PIGK CNTN3 ZCCHC3 GPR137C CYB5R1 CCNE2 PRC1 CYP4F2 DCAF1 REXO1L1P
WNK1 YDJC PKP1 DOCK3 BTAF1 IKZF2 NRK PAPOLG TRPV1 LRRC69 YPEL5 RHOBTB1 GJA1 JMY FNIP2 NTRK2 COQ10B INTS6 ELF4 TNFRSF19 FAM13A HLA-DPB1 ZNF670 SEC14L2 ZNF213
CR2 ARL17B ARHGAP6 RASAL1 SYNE1 COX5B POLR1F DSTYK ZNF385C ANKRD13B CNR1 MAPK1IP1L DSC2 AIFM2 PDAP1 NEDD9 GSTM3 PRKCE USP6NL GOLT1B UBXN2B PAN3 LATS1 PRR13 SPMIP4
EXOC5 MAP3K6 RFT1 UNK UQCRQ POGLUT3 CKAP4 CDYL LRP8 GNAZ PATE2 WDFY3 ARIH1 ZHX1 MFAP3 TAOK1 THUMPD1 NAA38 TMEM135 NDUFA6 TYK2 MRPL22 PLPP5 KCNE5 GALNT10
RMDN2 SERPINB5 AADACL4 ZCCHC9 NIPSNAP2 RANBP17 SRD5A3 SAMD12 NDRG2 HEPACAM ATXN1 NRIP1 GINS3 TRIL BRWD3 PAK5 TBC1D12 KSR1 ZNF649 TIPE3 ST8SIA3 DGKB ERLIN2 TIGAR HUNK
PTCD3 ICAM1 PLXNA2 CNOT6L CKLF CA5B USP46 ATP2A2 PRRX1 BTBD3 GSK3B TYSND1 ZDHHC15 IGF1 SLC25A40 HEATR5A MOB3B CLOCK ZNF546 GDA GOLGA6L6 TMEM182 ZNF286B ACAP2 AKAP11
DDX6 SSX7 TATDN3 PAQR8 SARM1 EBF3 HPCAL4 HNRNPH2 ST18 KIAA0319 MB21D2 ZNF518A CPEB3 KDM4E STK4 ARHGAP20 PMPCB WRAP73 ERCC4 MYCBP IQSEC3 CRX NHLRC1 IRF2 INKA2
ATP9A ACSM2A PRKAA1 NEXMIF LGALSL HLA-DPA1 TRIM32 ADH5 ZEB2 RBM17 AEN SYNPO2L ZBTB6 DSEL ZNF630 QSER1 KREMEN1 NKPD1 PPM1H BKGD HMGXB4 PREB AMER1 AAK1 FGF5
ERMP1 STRN PIK3R5 PTPN21 CEP85L RHBDL3 EYA4 IKBIP LDAH SLITRK2 ZNF711 BAHD1 ZNF2 ADAMTS15 IPPK RCAN2 ADAMTSL3 ANO5 FOSL1 GAA CXCL12 TTYH1 DRC8 PRR32 COL24A1
NPR3 NUFIP2 TWSG1 ZNF208 SHE COG6 DBT ZDHHC23 ADCYAP1 TNRC6A NANOS1 VNN1 GIN1 CHD7 NR3C1 RSBN1 MAST4 ZMAT3 CRLS1 SLC49A4 CEP350 RUNX2 FMN2 HTR2A CRACD
MBL2 HEPH NYAP2 SNAP25 FMR1 ZFP91 SDK2 UAP1L1 QRSL1 LYRM2 LPIN2 FLT1 LRP5L CAPRIN2 SCARB2 PPP6R2 IMPG2 RND3 ARL17A SSTR1 SMC1A ZFP3 BACH2 USP3 WHAMM
RNF4 HNMT B4GALT6 EPHA7 PUM2 TRIM67 MANEA VAV2 ZGPAT ACSS1 TMEM14A BEND4 CYCS ENTR1 ZNF492 SNRPE CD93 SPART TTC33 OTULINL ITGB8 CADM3 RIMS2 JCAD RAP1A
LMO3 SPEN CRHR1 SLC6A4 HK2 EDNRA POU6F1 DCPH1 WDR5 IFT70A HDAC4 LCOR PLPP3 DELE1 SMARCAD1 AP1S3 SPTLC1 SLC60A1 ZZZ3 KDM5C STXBP5 WDR33 ATG2B DAZL PLEKHA6
THOP1 OSER1 PRKAR2A HOOK3 GAB1 TMSB4Y KLF11 SEPTIN2 FUT9 PCDH15 ERCC6L DHX40 PDGFRB CFL2 BAGE4 RXRB AKAP19 THRB C9orf78 EIF4E KLF3 SOCS3 TSC1 SPOCK1 KLHL6
C5orf22 DCAF4L1 IDE LY75 C1orf21 RND2 ZNF75A RNF43 DICER1 TAB3 WDR5B GUCY1A1 MYO1A HLA-DQA1 TRIM14 RNF180 ANTXR1 SIM1 POU4F1 STX17 PPHLN1 GLTP ATG12 FAT2 SV2B
DEDD SLC2A4RG SNRNP200 KCNJ10 CASP8AP2 ZNF177 ZBTB47 HSPB6 PLSCR4 RNF157 PACRGL ACSL1 SLC25A21 ZSCAN22 ZC3HAV1 NEUROG3 CLDN2 RABEPK NRP1 HNF4A MYRIP SCN3A PRDM2 BTBD9 SEC14L5
HDDC2 ASXL2 ZNF470 BPNT2 LIX1L CEP170 WNT2B IFT70B MTMR10 ASPH SELENOI PHF14 MCUR1 HCN1 NUP133

Gene set: hsa-miR-4473
